glycolate catabolic process
Homo sapiens, Gene Ontology annotations

The chemical reactions and pathways resulting in the breakdown of glycolate, the anion of hydroxyethanoic acid (glycolic acid).

Identifier: GO:0046296
Synonyms: glycolate breakdown; glycolate catabolism; glycolate degradation
Parent terms: is a glycolate metabolic process; is a primary alcohol catabolic process; is a monocarboxylic acid catabolic process
Aspect: biological process
Evidence codes: IDA direct assay

Genes annotated directly (1):
- HAO1 (hydroxyacid oxidase 1): involved in, IDA PMID:18215067
